GO0030506 ankyrin binding
Mus musculus, miEAA, miRWalk GO mature

microRNAs (13):
- mmu-miR-149-5p
- mmu-miR-758-3p
- mmu-miR-124-3p
- mmu-miR-301b-3p
- mmu-miR-19b-3p
- mmu-miR-24-3p
- mmu-miR-205-5p
- mmu-miR-136-5p
- mmu-miR-9-5p
- mmu-miR-34b-5p
- mmu-miR-340-5p
- mmu-miR-297a-5p
- mmu-miR-541-5p
